Organism: Homo sapiens
Source: miEAA, miRBase Seed family mature

microRNAs (1):
hsa-miR-335-5p

microRNA set: CAAGAGC
